Disease: neurodegenerative disease
Species: Rattus norvegicus
Database: Alliance of Genome Resources disease annotations
Description: A central nervous system disease that results in the progressive deterioration of function or structure of neurons.
Identifier: DOID:1289
Synonyms: central nervous system degenerative diseases; degenerative disease; Degenerative Neurologic Disease; degenerative neurologic diseases; Degenerative Neurologic Disorder; degenerative neurologic disorders
Parent terms: is a central nervous system disease; is a nervous system disease
Child terms with annotated genes: aceruloplasminemia (1); synucleinopathy (368); hereditary ataxia (204); pontocerebellar hypoplasia (28); stress-induced childhood-onset neurodegeneration with variable ataxia and seizures (2); childhood-onset neurodegeneration with brain atrophy (1); early-childhood-onset neurodegeneration with retinitis pigmentosa, sensorineural hearing loss, and demyelinating peripheral neuropathy (1); X-linked female-restricted neurodegenerative disorder with Parkinsonism and cognitive impairment (1); PEHO syndrome (2); neuronal intranuclear inclusion disease (1); neurodevelopmental disorder with regression, abnormal movements, loss of speech, and seizures (3); neurodegeneration with ataxia, dystonia, and gaze palsy, childhood-onset (1); agenesis of the corpus callosum with peripheral neuropathy (1); Huntington's disease-like 2 (1); neurodegeneration with brain iron accumulation (30); secondary Parkinson disease (1); olivopontocerebellar atrophy (11); motor neuron disease (211); demyelinating disease (205); multiple system atrophy (24); prion disease (26); tauopathy (484); Nervous System Heredodegenerative Disorders (917); Nervous System Paraneoplastic Syndromes (21); TDP-43 Proteinopathies (184); primary cerebellar degeneration (216); eye degenerative disease (355)
Further genes annotated only to more specific terms: 1853
Evidence codes: IDA direct assay; IEA electronic annotation; IEP expression pattern; IMP mutant phenotype

Associated genes (242):
- Aco2: implicated via orthology, IEA based on ACO1 (Sce)
- Afg3l1: implicated via orthology, IEA based on Afg3l2 (Dme)
- Afg3l2: implicated via orthology, IEA based on Afg3l2 (Dme)
- Agtpbp1 (ATP/GTP binding carboxypeptidase 1): implicated via orthology, IEA based on AGTPBP1 (Hsa)
- Aimp1: marker, IEP PMID:12429238
- Aplp2: marker, IEP PMID:12372026
- App: implicated via orthology, IEA based on APP (Hsa)
- Ar: implicated via orthology, IEA based on AR (Hsa)
- Atat1: implicated via orthology, IEA based on mec-17 (Cel)
- Atg7: marker, IEP PMID:26208597
- Atm: implicated via orthology, IEA based on tefu (Dme)
- Atxn1 (ataxin 1): implicated via orthology, IEA based on ATXN1 (Hsa)
- Atxn10: implicated via orthology, IEA based on ATXN10 (Hsa)
- Atxn3: implicated via orthology, IEA based on ATXN3 (Hsa)
- Atxn7: implicated via orthology, IEA based on ATXN7 (Hsa)
- Bcl11a: implicated via orthology, IEA based on Cph (Dme)
- Bcl11b: implicated via orthology, IEA based on Cph (Dme)
- Borcs8: implicated via orthology, IEA based on borcs8 (Dre)
- C1h19orf12: implicated via orthology, IEA based on CG3740 (Dme), Nazo (Dme)
- C3 (complement C3): marker, IEP PMID:27769255
- Cat: marker, IEP PMID:26208597
- Cbr3: implicated via orthology, IEA based on sni (Dme)
- Ccs: implicated via orthology, IEA based on CCS1 (Sce)
- Cd40: implicated, IMP PMID:16716410; IDA PMID:16716410
- Cd40lg: implicated, IDA PMID:16716410 | marker, IEP PMID:16716410
- Cdk5r1 (cyclin-dependent kinase 5 regulatory subunit 1): implicated via orthology, IEA based on Cdk5α (Dme)
- Cdk5r2 (cyclin-dependent kinase 5 regulatory subunit 2): implicated via orthology, IEA based on Cdk5α (Dme)
- Cdnf: implicated via orthology, IEA based on Manf (Dme)
- Cebpb: marker, IEP PMID:27769255
- Cep89: implicated via orthology, IEA based on Cep89 (Dme)
- Clec16a: implicated via orthology, IEA based on Clec16a (Mmu)
- Cryaa: implicated via orthology, IEA based on hsp-16.1 (Cel)
- Csf1r (colony stimulating factor 1 receptor): implicated via orthology, IEA based on CSF1R (Hsa)
- Csnk1a1: implicated via orthology, IEA based on HRR25 (Sce)
- Csnk1d (casein kinase 1, delta): implicated via orthology, IEA based on HRR25 (Sce)
- Csnk1e: implicated via orthology, IEA based on HRR25 (Sce)
- Degs1: implicated via orthology, IEA based on ifc (Dme)
- Degs1l1: implicated via orthology, IEA based on ifc (Dme)
- Degs1l2: implicated via orthology, IEA based on ifc (Dme)
- Degs2: implicated via orthology, IEA based on ifc (Dme)
- Dnajb1: implicated via orthology, IEA based on DNAJB1 (Hsa), DnaJ-1 (Dme)
- Dnajb4: implicated via orthology, IEA based on DnaJ-1 (Dme)
- Dnajb5: implicated via orthology, IEA based on DnaJ-1 (Dme)
- Dvl1: implicated via orthology, IEA based on dsh (Dme)
- Dvl3: implicated via orthology, IEA based on dsh (Dme)
- Dync1h1: implicated via orthology, IEA based on Dhc64C (Dme)
- Eefsec: implicated via orthology, IEA based on eEFSec (Dme)
- Eif2ak2: implicated via orthology, IEA based on EIF2AK2 (Hsa)
- Epo: implicated via orthology, IEA based on EPO (Hsa)
- Esrp1: implicated via orthology, IEA based on sym-2 (Cel)
- Esrp2: implicated via orthology, IEA based on sym-2 (Cel)
- Ewsr1: implicated via orthology, IEA based on EWSR1 (Hsa)
- Fat4: implicated via orthology, IEA based on ft (Dme)
- Fig4: implicated via orthology, IEA based on FIG4 (Dme)
- Ftl1: implicated via orthology, IEA based on FTL (Hsa)
- Ftl1-ps14: implicated via orthology, IEA based on FTL (Hsa)
- Ftl1l1: implicated via orthology, IEA based on FTL (Hsa)
- Ftl1l2: implicated via orthology, IEA based on FTL (Hsa)
- Ftl1l5: implicated via orthology, IEA based on FTL (Hsa)
- Ftl1l6: implicated via orthology, IEA based on FTL (Hsa)
- Ftl1l7: implicated via orthology, IEA based on FTL (Hsa)
- Fus: implicated via orthology, IEA based on FUS (Hsa)
- Fusl1 (Fus RNA binding protein like 1): implicated via orthology, IEA based on FUS (Hsa)
- Gc: marker via orthology, IEA based on GC (Hsa)
- Gga1: implicated via orthology, IEA based on Gga (Dme)
- Gga2 (golgi associated, gamma adaptin ear containing, ARF binding protein 2): implicated via orthology, IEA based on Gga (Dme)
- Gga3: implicated via orthology, IEA based on Gga (Dme)
- Gosr1: implicated via orthology, IEA based on Gos28 (Dme)
- Got2: marker, IEP PMID:26631339
- Gria1: implicated via orthology, IEA based on glr-1 (Cel)
- Gria2: implicated via orthology, IEA based on glr-1 (Cel)
- Gria3: implicated via orthology, IEA based on glr-1 (Cel)
- Gria4: implicated via orthology, IEA based on glr-1 (Cel)
- Grik1: implicated via orthology, IEA based on glr-1 (Cel)
- Grik2: implicated via orthology, IEA based on glr-1 (Cel)
- Grik3: implicated via orthology, IEA based on glr-1 (Cel)
- Grin1: implicated via orthology, IEA based on nmr-1 (Cel)
- Gsk3a: implicated via orthology, IEA based on sgg (Dme)
- Gsk3b: implicated via orthology, IEA based on sgg (Dme)
- Hnrnpa1: implicated via orthology, IEA based on Hrb98DE (Dme)
- Hnrnpa1-ps20 (heterogeneous nuclear ribonucleoprotein A1, pseudogene 20): implicated via orthology, IEA based on Hrb98DE (Dme)
- Hnrnpa2b1: implicated via orthology, IEA based on Hrb98DE (Dme)
- Hnrnpa3: implicated via orthology, IEA based on Hrb98DE (Dme)
- Hpdl: implicated via orthology, IEA based on Hpdl (Mmu)
- Hsf1: implicated via orthology, IEA based on hsf-1 (Cel)
- Hsf2: implicated via orthology, IEA based on hsf-1 (Cel)
- Hsf4: implicated via orthology, IEA based on hsf-1 (Cel)
- Hspa4: implicated via orthology, IEA based on Hsp110 (Dme)
- Hspa4l: implicated via orthology, IEA based on HSPA4L (Hsa)
- Hsph1: implicated via orthology, IEA based on Hsp110 (Dme)
- Htt: implicated via orthology, IEA based on HTT (Hsa), htt (Dme)
- Ireb2: implicated via orthology, IEA based on IREB2 (Hsa)
- Kif5a: implicated via orthology, IEA based on Khc (Dme)
- Kif5b: implicated via orthology, IEA based on Khc (Dme)
- Lats1: implicated via orthology, IEA based on wts (Dme)
- Lats2: implicated via orthology, IEA based on wts (Dme)
- Letm1: implicated via orthology, IEA based on LETM1 (Hsa)
- LOC100360087: implicated via orthology, IEA based on FTL (Hsa)
- LOC100362384: implicated via orthology, IEA based on FTL (Hsa)
- LOC100911361: implicated via orthology, IEA based on Hrb98DE (Dme)
- LOC102549852: implicated via orthology, IEA based on FTL (Hsa)
- LOC102551255: implicated via orthology, IEA based on tsp-17 (Cel)
- LOC120096281: implicated via orthology, IEA based on Hrb98DE (Dme)
- Lrrk2: implicated, IMP PMID:24927544
- Manf: implicated via orthology, IEA based on Manf (Dme)
- Mapt: implicated via orthology, IEA based on MAPT (Hsa), tau (Dme)
- Mark1: implicated via orthology, IEA based on par-1 (Dme)
- Mark2: implicated via orthology, IEA based on par-1 (Dme)
- Mark3: implicated via orthology, IEA based on par-1 (Dme)
- Mark4: implicated via orthology, IEA based on par-1 (Dme)
- Mars2: implicated via orthology, IEA based on MetRS-m (Dme)
- Mcoln1: implicated via orthology, IEA based on Trpml (Dme)
- Mcoln2: implicated via orthology, IEA based on Trpml (Dme)
- Mcoln3: implicated via orthology, IEA based on Trpml (Dme)
- Mef2a (myocyte enhancer factor 2a): implicated via orthology, IEA based on Mef2 (Dme)
- Mef2b: implicated via orthology, IEA based on Mef2 (Dme)
- Mef2c: implicated via orthology, IEA based on Mef2 (Dme)
- Mef2d: implicated via orthology, IEA based on Mef2 (Dme)
- Megf10: implicated via orthology, IEA based on drpr (Dme)
- Megf11: implicated via orthology, IEA based on drpr (Dme)
- Micu1 (mitochondrial calcium uptake 1): implicated via orthology, IEA based on micu-1 (Cel)
- Mme: implicated via orthology, IEA based on MME (Hsa)
- Mospd4: implicated via orthology, IEA based on Vap33 (Dme)
- Mtmr10: implicated via orthology, IEA based on mtm-10 (Cel)
- Mtmr11: implicated via orthology, IEA based on mtm-10 (Cel)
- Mtmr12: implicated via orthology, IEA based on mtm-10 (Cel)
- Myc: implicated via orthology, IEA based on Myc (Dme)
- Mylip: implicated via orthology, IEA based on dnr1 (Dme)
- Nfkb2: implicated via orthology, IEA based on Rel (Dme)
- Nhlrc2: implicated via orthology, IEA based on NHLRC2 (Hsa)
- Nmnat1: implicated via orthology, IEA based on Nmnat (Dme)
- Nmnat3: implicated via orthology, IEA based on Nmnat (Dme)
- Notch1: implicated via orthology, IEA based on N (Dme)
- Notch2: implicated via orthology, IEA based on N (Dme)
- Notch3: implicated via orthology, IEA based on N (Dme)
- Nploc4: implicated via orthology, IEA based on Npl4 (Dme)
- Nqo1: marker, IEP PMID:28620296
- Nrdc: implicated via orthology, IEA based on Nrd1 (Dme)
- Nup50: implicated via orthology, IEA based on Nup50 (Dme)
- Nup50-ps1: implicated via orthology, IEA based on Nup50 (Dme)
- Pacsin1: implicated via orthology, IEA based on sdpn-1 (Cel)
- Pacsin2 (protein kinase C and casein kinase substrate in neurons 2): implicated via orthology, IEA based on sdpn-1 (Cel)
- Pacsin3: implicated via orthology, IEA based on sdpn-1 (Cel)
- Pear1: implicated via orthology, IEA based on drpr (Dme)
- Pik3cb: implicated via orthology, IEA based on Pi3K92E (Dme)
- Pik3cd: implicated via orthology, IEA based on Pi3K92E (Dme)
- Pla2g6: implicated via orthology, IEA based on iPLA2-VIA (Dme)
- Pnpla6: implicated via orthology, IEA based on sws (Dme)
- Pnpla7: implicated via orthology, IEA based on sws (Dme)
- Pon3: implicated via orthology, IEA based on poml-1 (Cel)
- Ppcs: implicated via orthology, IEA based on Ppcs (Dme)
- Prkag1: implicated via orthology, IEA based on SNF4Aγ (Dme)
- Prkag2 (protein kinase AMP-activated non-catalytic subunit gamma 2): implicated via orthology, IEA based on SNF4Aγ (Dme)
- Prkag3: implicated via orthology, IEA based on SNF4Aγ (Dme)
- Prkca: implicated via orthology, IEA based on pkc-2 (Cel)
- Prkcb (protein kinase C, beta): implicated via orthology, IEA based on pkc-2 (Cel)
- Prkcg: implicated via orthology, IEA based on pkc-2 (Cel)
- Psen1: implicated via orthology, IEA based on Psn (Dme)
- Psen2 (presenilin 2): implicated via orthology, IEA based on Psn (Dme)
- Psma3: implicated via orthology, IEA based on Prosα7 (Dme)
- Psma5: implicated via orthology, IEA based on Prosα5 (Dme)
- Psmb1: implicated via orthology, IEA based on Prosβ6 (Dme)
- Psmb5: implicated via orthology, IEA based on Prosβ5 (Dme)
- Psmc1: implicated via orthology, IEA based on Rpt2 (Dme)
- Psmc4: implicated via orthology, IEA based on Rpt3 (Dme)
- Psmd2: implicated via orthology, IEA based on Rpn1 (Dme)
- Psmd6: implicated via orthology, IEA based on Rpn7 (Dme)
- Psmd7: implicated via orthology, IEA based on Rpn8 (Dme)
- Ptch1: implicated via orthology, IEA based on ptc (Dme)
- Ptch2: implicated via orthology, IEA based on ptc (Dme)
- Rasa1: implicated via orthology, IEA based on vap (Dme)
- Rhoa: implicated via orthology, IEA based on Rho1 (Dme)
- Rhoal1: implicated via orthology, IEA based on Rho1 (Dme)
- Rhob: implicated via orthology, IEA based on Rho1 (Dme)
- Rhoc: implicated via orthology, IEA based on Rho1 (Dme)
- Rhot2: implicated via orthology, IEA based on Miro (Dme)
- Rnf41: implicated via orthology, IEA based on elgi (Dme)
- Sarm1: implicated via orthology, IEA based on Sarm (Dme)
- Scnn1a: implicated via orthology, IEA based on deg-1 (Cel), mec-4 (Cel)
- Scnn1b: implicated via orthology, IEA based on deg-1 (Cel), mec-4 (Cel)
- Scnn1g: implicated via orthology, IEA based on deg-1 (Cel), mec-4 (Cel)
- Sco1: implicated via orthology, IEA based on Scox (Dme)
- Sdha: implicated via orthology, IEA based on SDH1 (Sce)
- Septin1: implicated via orthology, IEA based on Septin4 (Dme)
- Septin4: implicated via orthology, IEA based on Septin4 (Dme)
- Septin5: implicated via orthology, IEA based on Septin4 (Dme)
- Serf1: implicated via orthology, IEA based on YDL085C-A (Sce)
- Skp1: implicated via orthology, IEA based on SkpA (Dme)
- Slc17a6: implicated via orthology, IEA based on VGlut1 (Dme)
- Slc17a7: implicated via orthology, IEA based on VGlut1 (Dme)
- Slc17a8: implicated via orthology, IEA based on VGlut1 (Dme)
- Slc1a1: implicated via orthology, IEA based on Eaat1 (Dme)
- Slc1a2: implicated via orthology, IEA based on glt-3 (Cel)
- Slc1a3: implicated via orthology, IEA based on Eaat1 (Dme)
- Slc1a4: implicated via orthology, IEA based on Eaat1 (Dme)
- Slc1a5: implicated via orthology, IEA based on Eaat1 (Dme)
- Slc1a6: implicated via orthology, IEA based on Eaat1 (Dme)
- Slc1a7: implicated via orthology, IEA based on Eaat1 (Dme)
- Slc25a39 (solute carrier family 25, member 39): implicated via orthology, IEA based on Shawn (Dme)
- Slc25a40: implicated via orthology, IEA based on Shawn (Dme)
- Slc25a42: implicated via orthology, IEA based on SLC25A42 (Hsa)
- Slc5a6: implicated via orthology, IEA based on SLC5A6 (Hsa)
- Snca: implicated via orthology, IEA based on SNCA (Hsa)
- Stk3: implicated via orthology, IEA based on hpo (Dme)
- Stk4 (serine/threonine kinase 4): implicated via orthology, IEA based on hpo (Dme)
- Tardbp: implicated via orthology, IEA based on TARDBP (Hsa), TBPH (Dme)
- Tbc1d24: implicated via orthology, IEA based on sky (Dme)
- Tbp: implicated via orthology, IEA based on Tbp (Dme)
- Tbpl2: implicated via orthology, IEA based on Tbp (Dme)
- Tmem150a: implicated via orthology, IEA based on W03A5.2 (Cel)
- Tmem150b: implicated via orthology, IEA based on W03A5.2 (Cel)
- Tmem150c: implicated via orthology, IEA based on W03A5.2 (Cel)
- Tollip: implicated via orthology, IEA based on CUE5 (Sce)
- Tomm40: implicated via orthology, IEA based on Tom40 (Dme)
- Tomm40l (translocase of outer mitochondrial membrane 40 like): implicated via orthology, IEA based on Tom40 (Dme)
- Tpi1: implicated via orthology, IEA based on Tpi (Dme)
- Tpi1l1: implicated via orthology, IEA based on Tpi (Dme)
- Tpi1l2: implicated via orthology, IEA based on Tpi (Dme)
- Trabd: implicated via orthology, IEA based on Trabd (Dme)
- Trak1: implicated via orthology, IEA based on milt (Dme)
- Trak2 (trafficking kinesin protein 2): implicated via orthology, IEA based on milt (Dme)
- Trpc1: implicated via orthology, IEA based on trp (Dme)
- Trpc4: implicated via orthology, IEA based on trp (Dme)
- Trpc5: implicated via orthology, IEA based on trp (Dme)
- Ubqln1: implicated via orthology, IEA based on UBQLN1 (Hsa), Ubqn (Dme)
- Ubqln2: implicated via orthology, IEA based on Ubqn (Dme)
- Ubqln4: implicated via orthology, IEA based on Ubqn (Dme)
- Ubr1: implicated via orthology, IEA based on UBR1 (Sce)
- Ubr2: implicated via orthology, IEA based on UBR1 (Sce)
- Ufd1: implicated via orthology, IEA based on Ufd1 (Dme)
- Vapa: implicated via orthology, IEA based on Vap33 (Dme)
- Vapb: implicated via orthology, IEA based on Vap33 (Dme)
- Vcp: implicated via orthology, IEA based on TER94 (Dme)
- Vdac1: implicated via orthology, IEA based on porin (Dme)
- Vdac2: implicated via orthology, IEA based on porin (Dme)
- Vdac3: implicated via orthology, IEA based on porin (Dme)
- Wwtr1: implicated via orthology, IEA based on yki (Dme)
- Yap1: implicated via orthology, IEA based on yki (Dme)
- Ybx1: implicated via orthology, IEA based on cey-2 (Cel), cey-3 (Cel)
- Ybx1-ps20: implicated via orthology, IEA based on cey-2 (Cel), cey-3 (Cel)
- Ybx1-ps24: implicated via orthology, IEA based on cey-2 (Cel), cey-3 (Cel)
- Ybx1l1: implicated via orthology, IEA based on cey-2 (Cel), cey-3 (Cel)
